Organism: Homo sapiens
Source: ChEA3 tissue library, breast
Content: genes co-expressed with the factor in samples of this tissue

Co-expressed genes (299):
CRYBA1, FOXG1, RP11-480G7.2, RP5-1065J22.4, MTCO1P55, LNP1, RP11-777B9.1, RP11-434D2.9, GPR151, ZNF79, ENO4, CFAP276, TMOD4, HROB, C11orf42, PIGPP2, CIMIP7, OR4C2P, RNF157, RP11-468N14.6, MTND6P1, AC008173.1, OR5D3, RP11-703P11.1, OR4C50P,
OR10AB1P, MIPEPP2, OR4S2, RPS15AP7, OR7G15P, RP1-127L4.10, GAPDHP34, PRSS58, RPA2P2, RP11-432M8.1, OR10J1, RP11-548K12.12, MTCO2P6, OR2AT2P, OR13C7, DLG4, MIX23P2, OR9M1P, ATG3P1, RP11-147B8.1, OR52H2P, FDPSP6, OR4D2, RP11-30P21.2, RPS23P1,
OR2M7, AMELY, UBQLN3, CTD-2533K21.3, TPM3P3, DNAJC19P9, OR2AM1P, SIGLEC7, RCVRN, OR7G3, SLCO3A1, OR2S2, RP11-308N19.5, RP11-235D19.4, GPR6, KCNJ18, ISL2, RP11-125H8.1, RP11-632K21.3, OR1L6, RP11-611O2.2, MT1JP, IGLV8OR8-1, PTTG2, RTL1,
USF2, HK2P1, CTD-2620I22.2, SOX30, OR11H4, C16orf90, HSPD1P14, CCDC70, NAB2, ITGB1BP2, RP11-40H19.1, OR4D1, RBM17P3, AP004289.2, RP11-494M8.1, OR8T1P, RP11-558F24.2, TSKS, OR7E148P, RP11-384B12.2, RP11-548K12.13, LHX5, DUSP26, OR52Z1, FOXB2,
BMS1P21, OR2T34, ABHD17AP4, C22orf31, CFAP65, OR10J8P, FSHB, OR10J3, SLC10A4, FAM186B, BTF3P11, OR2F1, OR4D7P, OR3A1, RP11-747I9.1, RBM22P12, COX6CP2, SLC16A6P1, RP11-265B8.5, KCTD8, CTNND2, GGT7, RP11-456N14.6, RP11-560I19.2, AC006026.9,
CCDC17, GPR45, SYT2, OR1J1, NDUFS8, RPSAP44, RP1-142F18.2, WRAP53, TAAR8, RP11-735A19.2, CACYBPP1, EEF1A1P32, RP11-173G21.1, KCNG2, NRXN1, CTD-2290P7.1, C1QL4, RP11-178D12.2, OR52N4, OR2D2, GJA8, TTC9B, CYP26A1, HNRNPCP7, OR7C2,
DUX4L4, RP11-368M16.10, FAM27E3, CAMKV, HMX3, AC108938.5, CTD-2613O8.1, OR7A3P, CCDC60, RP11-452K12.6, RP11-751K21.1, AKAP3, KDM4E, SIGLEC17P, PITPNM2, NPM1P10, IFITM5, CTD-2270N23.1, MRPS11P1, DRC9, ZNF736P9Y, RPL7P34, CNGA2, BRD7P2, NYAP1,
HNRNPCP3, AP1B1P1, GTF3AP1, RABEPKP1, CACNA1I, MTATP6P15, RP11-306K13.1, ASIC5, SPRR2B, CTD-2054N24.1, NDUFS7, NDFIP1P1, EEF1A1P33, PGAM2, PGAM1P5, KLF7P1, MAP2K4P1, OR52K3P, NPM1P17, BHLHE22, RP11-69L16.5, CTB-180A7.8, OR52U1P, CH507-210P18.3, FAM217A,
ULBP3, AC092573.2, OR10J2P, ADRA1A, VEZF1P1, AAAS, R3HDM2P2, ARMC12, FEV, RP11-6L6.2, SSU72L6, CICP16, SERTM1, ACOD1, OR51D1, CCL15, RP11-973N13.2, CD2BP2, AC115115.4, TRAV13-2, KLF7, CAND2, SAP18P2, OR8C1P, RP11-341A11.3,
KCNQ4, MTCO1P31, SPATC1, OR52E8, KLB, RPL15P4, PRKACG, NAP1L5, OR2AT1P, RP1-313L4.4, GRIN2D, TRPM3, FEZF1, ARMH4, KCNMB2, KLF16, RP11-249L12.1, GRIN2A, OR2T6, ATXN7L2, OR4A14P, SPRR2F, RPL7AP6, IGHV1OR15-9, PHKA1P1,
MTCO1P6, RP11-358N4.3, CCDC134, KLHL10, LSM7, BRAT1, SMAD6, MSH4, RP4-576H24.4, RNF32, CTD-3162L10.5, AC012497.2, OR52E5, RP11-834C11.7, MT1M, OR11H7, RP3-348I23.3, RP11-134E15.2, AC005559.3, OR1E3, TCP11X3P, C6orf52, LRFN1, MEGF11, SST,
TLE4, PPP1R2B, RP11-497J7.1, TAF12, CHTF8P1, TGFB1, ZSWIM9, KRABD2, WNT16, MPI, SALL4P1, PABPC1L2A, UNC5CL, DQX1, EEF1A1P42, GRIK4, ABCF2P1, CA15P2, SLC10A5, LEAP2, PKDREJ, HOXD11, ZCCHC3, WDR38

Transcription factor: ZIC5 (Zic family zinc finger 5)
